Organism: Homo sapiens
Source: ChEA3 tissue library, skin
Content: genes co-expressed with the factor in samples of this tissue

Co-expressed genes (299):
CCDC144BP, OGT, AP000769.1, RBM39, BIRC6, GOLGA2P11, MORC4, BAGE2, TPTE, OR8B6P, SUCLG2P4, POTEI, RP13-492C18.2, MDM4, RP11-42L13.3, PCDHA10, CREBZF, SPICE1, OR8B2, AC000374.1, RYR2, CTD-2269E23.3, SLITRK5, RP11-275A14.1, RP11-335E8.1,
RP11-124L9.2, SUCLA2P2, OR52D1, AKAP8P1, OR8D1, CCDC144NL, MYH4, OR51M1, NBPF5P, AC104389.31, POTEE, POTEG, OR51I1, RP11-299H22.3, OR51B6, OR8D2, ANKRD30A, TRPM3, AC073091.2, OR51Q1, RP11-601H16.1, FAR2P1, GS1-600G8.4, OR8B9P, UGGT2,
ATXN3L, OR8G2P, EIF3FP1, DUXAP9, OR8X1P, NFYAP1, NF1P6, RP11-536C10.10, MYH13, CCDC14, OR10D3, SRSF1P1, BX004987.1, OR51I2, PCDHA9, OR8B10P, MYSM1, OR51B8P, OR51J1, OR8B8, RP11-467M13.3, NAIP, MED15P7, TUFMP1, RPL32P14,
AGMO, FAM241A, PES1P1, OR8B4, SFT2D2, OR8G3, OR51B3P, LA16C-3G11.7, AACSP1, MYH1, CENPIP1, RP11-345K9.3, SOX5, MED15P1, AC009310.1, PCDHA8, SPATA31C2, SREK1, NF1P8, OR8G1, POTEH, SCAND2P, OR51B2, KHDC4, GRAMD4P2,
ZNF800, SMG1P5, SLC5A3, THADA, DPY19L3, SCART1, RP11-419C19.3, PCDHA3, RP11-419C19.1, OR8C1P, FTO, ACP6, PCDHA4, OR51A10P, DCAF16, MEOX2, EPHA3, DYNC2H1, ALK, SHROOM4, WDR27, KYNU, OR8A2P, RPP40P1, LUC7L3,
SALL4P1, PMPCAP1, SYTL5, ZFC3H1, CTD-2269E23.2, NKTR, POLR2J2, GTF2IP13, PPFIBP1, RP11-536C10.26, RP11-498E11.2, RGPD5, RP11-1023L17.1, NOPCHAP1, HELB, OR8B3, VPS13C, ART3, ANKRD18A, NF1, COL19A1, NBEA, OR51K1P, HERC2P4, USP34,
ST8SIA4, OR8B1P, RP11-9J18.1, WI2-88277B6.1, DNM3, ATR, ERVW-1, ZFPM2, AC104057.1, FNBP4, FAR2P4, KMT2C, TMTC2, SLC25A24P1, FAR2P2, GRM8, COA1, RP11-697E23.1, RP11-15J10.8, DPPA3P3, RP11-667F9.1, OR8Q1P, RP11-702C7.1, AL356585.1, AL356585.2,
AC104073.1, MON2, RP11-848G14.5, RBM12B, OR3D1P, BOD1L1, RP11-454P7.3, WDPCP, ZNF594, RP11-252A24.2, BMS1P22, ELMO1, ZNF736, TMPRSS5, PDE3A, MTAP, INTS4P2, PCDHA5, RGPD2, TMEM161B, ZNF814, PNISR, AGO3, OPHN1, TBX10,
RP13-146A14.1, RAC1P9, SNX18P3, KDM4C, PHF2P2, INTS4, PPIP5K2, PHF14, AC136616.1, SHISA9, PCDHA7, HGF, SLC26A2, SRSF11, PCDHA2, TAS2R30, UNC80, RPL32P3, INTS4P1, MS4A13, RPAP2, RP11-1264N5.1, TIGD1, GAMTP2, RP11-262H14.5,
AC000362.1, SLC24A2, NPIPB9, RP11-419L9.1, SLC6A10P, OPRD1, CLIP4, ZBTB37, AC002075.3, ZNF670-ZNF695, BX072566.1, MMP16, SMAD2, RP11-1023L17.2, ALG10B, RSRP1, ACTR3B, ADAM22, POLR1HASP, TRIM52, AC008072.1, KRT8P4, ORC4, PIK3C3, FOXR2,
TTC14, CCDC125, RP11-373A6.1, ABCC6P1, ZNF207, DNHD1, UBE2V1P12, RP4-789D17.4, SLC60A2, ZNF621, NSUN5P1, ZNF431, HERC2P5, GRIA2, MZF1, VN1R53P, DMRTA1, CTD-2554C21.2, FSIP2, SPDYE16, SMG1, HERC2P8, TSHZ2, HERC2P9, HERC2P2,
OR13G1, RP11-378I6.2, ZNF519, ZNF75BP, RP11-378I6.3, CPLANE1, ASB3, ODF2L, STAG3L2, ACTBL2, PFN1P2, PARGP1, CHD6, HIGD1AP2, CCDC102B, POLR2J3, TXNL1P1, DNM1, AP000705.6, OR8B7P, EPM2AIP1, ANKRD20A3P, ZNF37BP, SORCS1

Transcription factor: ZNF780B (zinc finger protein 780B)
